GO0019861 flagellum
Homo sapiens, miEAA, miRWalk GO mature

microRNAs (44):
hsa-let-7c-5p, hsa-miR-1-3p, hsa-miR-103a-3p, hsa-miR-10a-5p, hsa-miR-124-3p, hsa-miR-1303, hsa-miR-130a-3p, hsa-miR-133b, hsa-miR-16-5p, hsa-miR-17-5p, hsa-miR-18a-5p, hsa-miR-199a-3p, hsa-miR-199a-5p, hsa-miR-206, hsa-miR-20a-5p, hsa-miR-221-3p, hsa-miR-222-3p, hsa-miR-23a-3p, hsa-miR-23b-3p, hsa-miR-26b-5p, hsa-miR-30a-5p, hsa-miR-31-5p, hsa-miR-320a-3p, hsa-miR-320c, hsa-miR-324-5p,
hsa-miR-331-3p, hsa-miR-335-5p, hsa-miR-33a-5p, hsa-miR-340-5p, hsa-miR-34a-5p, hsa-miR-34b-3p, hsa-miR-34b-5p, hsa-miR-34c-5p, hsa-miR-375-3p, hsa-miR-378a-3p, hsa-miR-449a, hsa-miR-449b-5p, hsa-miR-484, hsa-miR-562, hsa-miR-7-5p, hsa-miR-935, hsa-miR-96-5p, hsa-miR-98-5p, hsa-miR-99a-5p
